Gurrieri syndrome
Homo sapiens, Enrichr library Rare Diseases AutoRIF ARCHS4 Predictions

Set type: genes associated with a disease
Resource: https://amp.pharm.mssm.edu/geneshot/

Genes (200):
ABCA2 AC138969.4 AC255361.1 ACAP3 ADAM11 ADCY1 ADD1 ADGRB2 ADGRL1 AGAP1 AGAP2 APBB1 APLP1 ARHGAP33 ARHGEF25 ASPNAT ATN1 ATP1B2 ATP2B2 ATP2B3 B3GAT1 BRSK1 BRSK2 BSN CA11
CACNA1I CACNG7 CADM3 CADM4 CALM3 CAMK2A CAMK2B CAMKK2 CAMTA2 CASKIN1 CBX7 CEND1 CHD5 CHRM1 CIC CLIP3 CLSTN3 CPLX1 CPLX2 CPNE6 CRTC1 DAB2IP DDX17 DIRAS2 DLG4
DLGAP1 DLGAP3 DNAJB2 DNM1 DOCK3 EPB41L1 FAIM2 FAM131B FAM163B FAM168A FBXL16 GABBR1 GABRD GALNT17 GAS7 GDI1 GNAO1 GPRC5B GRIN1 HCN2 HECTD4 HPCA HPCAL4 IDS IQSEC1
JPH3 KCNA2 KCNC1 KCNC3 KCNH3 KCNJ4 KCNJ9 KCNQ2 KCNT1 KIAA0513 KIF1A KIF3C KIF5A KNDC1 LENG8 LGI3 LMTK3 LYNX1 MAP1A MAP3K10 MAPK8IP1 MAPK8IP2 MAPK8IP3 MAPRE3 MAPT
MCF2L MEGF8 MINK1 MTCL2 MTSS2 MTURN NAPB NCDN NCS1 NDRG2 NDRG4 NFASC NGEF NISCH NLGN2 NPIPA1 NPTXR NRXN2 NXPH3 NYAP1 PACSIN1 PAQR6 PCDHGC5 PDZD4 PHF24
PHYHIP PI4KA PIANP PIP5K1C PKD1 PLEKHB1 PNMA8B PPFIA4 PPP2R2C PPP3R1 PRKAR1B PRKCZ PRR12 PRRC2B PRRT2 PSD RAB11FIP4 RAB3A RAB6B RALGDS RAP1GAP RERE RIMS3 RP11-958N24.1 RP5-1187M17.10
RPH3A RUNDC3A SCAMP5 SCN2B SEPTIN3 SEPTIN5 SKI SLC12A5 SLC17A7 SLC1A2 SLC22A17 SLC25A23 SLC6A17 SLC8A2 SNAP25 SNAP91 SNCB SNPH SPOCK2 SPTAN1 SPTBN2 SPTBN4 SRCIN1 SRRM2 STMN3
STX1B STXBP1 SULT4A1 SV2B SYN1 SYN2 SYNGR1 SYP SYT1 TEF THRA TLE5 TMEM151B TMEM59L TMOD2 TNK2 TPPP TSPYL2 TUBB4A UNC13A UNC5A VAMP2 VSNL1 WNK2 ZBTB18
